Organism: Arabidopsis thaliana
Source: Gene Ontology annotations
Aspect: cellular component
Evidence codes: IBA biological aspect of ancestor; IEA electronic annotation; IMP mutant phenotype; ISS sequence or structural similarity

Genes annotated directly (3):
- AT1G10095 (Protein prenylyltransferase superfamily protein): part of, IBA
- ERA1 (Prenyltransferase family protein): part of, IMP PMID:10840062; IEA; ISS; IBA
- FTA: part of, IBA

GO term: protein farnesyltransferase complex
A protein complex that possesses protein farnesyltransferase activity.
Identifier: GO:0005965
Parent terms: is a transferase complex; part of cytoplasm
